Organism: Mus musculus
Source: miEAA, GO Annotations indirect mature

microRNAs (15):
- mmu-miR-1192
- mmu-miR-155-5p
- mmu-miR-205-5p
- mmu-miR-329-3p
- mmu-miR-344-3p
- mmu-miR-362-3p
- mmu-miR-466f-3p
- mmu-miR-466m-3p
- mmu-miR-466o-3p
- mmu-miR-466q
- mmu-miR-467f
- mmu-miR-495-3p
- mmu-miR-669c-3p
- mmu-miR-669f-3p
- mmu-miR-709

microRNA set: beta-catenin destruction complex disassembly (GO:1904886)
